Organism: Drosophila melanogaster
Source: Alliance of Genome Resources disease annotations
Evidence codes: IEA electronic annotation

Associated genes (1):
- cindr (CIN85 and CD2AP related): implicated via orthology, IEA based on SH3KBP1 (Hsa)

Disease: immunodeficiency 61
A B cell deficiency characterized by onset in early childhood of recurrent infections due to an intrinsic defect in the ability of B cells to produce antibodies that has material basis in hemizygous mutation in the SH3KBP1 gene on chromosome Xp22.12.
Identifier: DOID:0111999
Synonyms: AGMX2; IMD61; SH3KBP1-RELATED CONDITION; XLA2; X-linked agammaglobulinemia type 2
Parent terms: is a autosomal recessive disease; is a X-linked agammaglobulinemia; is a B cell deficiency
